GO term: cytoplasmic translational termination
Species: Escherichia coli K-12
Database: Gene Ontology annotations
Description: The process resulting in the release of a polypeptide chain from the ribosome in the cytoplasm, usually in response to a termination codon.
Identifier: GO:0002184
Parent terms: is a translational termination; part of cytoplasmic translation
Aspect: biological process
Evidence codes: IBA biological aspect of ancestor; IDA direct assay

Genes annotated directly (1):
- frr (ribosome-recycling factor): acts upstream of or within, IDA PMID:410018 | involved in, IBA
